GO0004331 fructose 2 6 bisphosphate 2 phosphatase activity
Homo sapiens, miEAA, miRWalk GO mature

microRNAs (9):
hsa-miR-181a-5p, hsa-miR-26b-5p, hsa-miR-92b-3p, hsa-miR-122-5p, hsa-miR-34a-5p, hsa-miR-193b-3p, hsa-miR-330-3p, hsa-miR-335-5p, hsa-miR-21-5p
